Structure: zone C Johnston organ neuron
Species: Drosophila melanogaster
Database: Alliance of Genome Resources curated wild-type expression
Description: Johnston organ neuron that innervates zone C of the antennal mechanosensory and motor center (AMMC). The cell bodies of these neurons are co-mingled with those of zone E Johnston organ neurons, forming a broad ring mainly in the medial and outer layers of the Johnston's organ. Some of these neurons show a tonic response to static deflections of the arista (Kamikouchi et al., 2009) and are involved in sensing air-flow (Yorozu et al., 2009) and gravitational forces (Kamikouchi et al., 2009). They tend to have greater responses when the arista is displaced anteriorly, corresponding to air flow applied to the back of the head (Yorozu et al., 2009). Some of these neurons elicit antennal grooming (Hampel et al., 2015; Hampel et al., 2020).
Identifier: FBbt:00100010
Synonyms: JO-C; JO-C neuron; Johnston organ neuron activated by tonic anterior arista deflection; Johnston's organ neuron activated by tonic anterior arista deflection; zone C Johnston's organ neuron; zone C JON
Parent terms: is a Johnston organ neuron

Genes expressed here (2):
- nan (nanchung): (adult stage, in situ reporter) PMID:19279630
- Ugt36D1 (UDP-glycosyltransferase family 36 member D1): (adult stage, in situ reporter) PMID:16998934; (adult stage, in situ reporter)
